Set: BL6486 (ERF)
Species: Homo sapiens
Database: Harmonizome dataset NURSA Protein Complexes
Set type: protein complex
Association: protein-protein complex associations by identification of protein in complex recovered using IP-MS
Measurement: protein complex by immuno-precipitation followed by mass spectrometry

Genes (198):
ERF, BICD1, YWHAE, NUMA1, SF3B6, EEF1A1, BLM, PLOD2, SMARCC2, H2AZ2, TUBA1B, MSH6, TUBA1C, PLEC, RAVER1, LAS1L, RANGAP1, HLTF, CNOT1, ASH2L, SMC4, YWHAG, PCMTD1, MED30, ARF4,
TUBA3E, GTF3C1, TOP2A, MARS1, GIT2, SYMPK, EPB41L2, CPSF6, CTNND1, AP3S2, MSH2, TRIM28, TTK, CCAR2, MCM3, DDX19A, MATR3, HNRNPM, TPR, CLASP1, SPAG5, DSP, RUVBL1, PDE3A, ARHGEF6,
DNAJA1, MADD, NUDT21, HSPA6, ZNF148, HNRNPK, API5, UBE2N, CCT2, RAD50, SKP1, SMC1A, H2AC8, YWHAQ, TAF6, CCT6A, COMMD4, KIF23, SEMA4A, KPNB1, RFC1, CNOT10, ACTB, XPO1, PFN1,
PPP1R10, OGT, QSER1, ARL1, SF3B3, CUL5, DDX17, BICD2, DCD, RIF1, MAP7, RUVBL2, SNRNP200, HNRNPF, DDIT4, SMARCA4, MCM6, RPS27A, TRMT112, RPS19BP1, HDAC3, RFC2, MCM2, HSP90AA1, MORN1,
NCOR1, ZBTB45, HSPB1, DDX39A, NELFB, RFC3, HSPA1B, MTBP, KIF2C, RAD21, ELOC, WIZ, KIFC1, SEC16A, CKAP5, CHD8, HCFC1, RBM25, ARHGEF7, HSPA8, RPS19, ELOB, WDR82, PCBP1, PTBP1,
ACTL6A, U2AF1, PCBP2, HSPA1A, HDLBP, SMARCA5, MAGED2, GIT1, TTF2, TPX2, COPA, DDX46, LIN54, ARHGEF2, CLASP2, EIF4A3, H4C16, TUBB4B, RPL8, PKP3, DNM2, XPOT, ZNF318, INTS1, EIF4G1,
MLH1, RBM15, TOP3A, GTF2IRD1, GTF3C3, ARF1, HSP90B1, FIMP1, SMTN, SMC3, CHTF18, CAMSAP1, KIF11, GTF3C4, HSPA5, COPZ1, DIDO1, HNRNPU, TBL1XR1, RFX1, HELLS, CNOT12, RBX1, ACTC1, LRRC10,
EEF1A2, RPS15A, GIGYF2, FBXO42, CYLD, UBR5, SNRPD3, DYNLL2, GATAD2A, GTSE1, YWHAB, HSP90AB1, ANLN, TUBB6, RPLP0, INTS7, GTF2I, TUBB, MAD1L1, RACGAP1, NCOR2, YWHAZ, PARP1
